Disease: fibrosarcoma
Species: Homo sapiens
Database: Alliance of Genome Resources disease annotations
Description: A connective tissue cancer that has material basis in fibrous connective tissue and characterized by the presence of immature proliferating fibroblasts or undifferentiated anaplastic spindle cells in a storiform pattern.
Identifier: DOID:3355
Synonyms: fibrocytic tumor; fibrosarcoma of soft tissue; fibrosarcomas
Parent terms: is a sarcoma; is a connective tissue cancer; is a Fibrous Tissue Neoplasms
Child terms with annotated genes: dermatofibrosarcoma protuberans (2); neurofibrosarcoma (2)
Evidence codes: IDA direct assay; IMP mutant phenotype

Associated genes (2):
- CDC42 (cell division cycle 42): implicated, IDA PMID:17971488
- TNFRSF1A (TNF receptor superfamily member 1A): implicated, IMP PMID:10753499

Further genes annotated to more specific terms (4):
PDGFB MXI1 VEGFA COL1A1
